AGFG1 (Homo sapiens): relations recorded in curated interaction databases

AGFG1 interacts with ACE2 (BioGRID) [PMID 34709727]; AGFG2 (IntAct/BioGRID) [PMID 28514442, 33961781]; ALAD (BioGRID) [PMID 22863883]; AP2B1 (IntAct/BioGRID) [PMID 34079125, 35044719]; APC (IntAct/BioGRID) [PMID 20936779]; APP (BioGRID) [PMID 21832049]; ARPC1A (BioGRID) [PMID 22863883]; ATG9A (BioGRID) [PMID 34369648]; BAP1 (BioGRID) [PMID 35446349]; BET1 (IntAct/BioGRID) [PMID 29568061]; CCDC6 (BioGRID) [PMID 35384245]; CDH1 (BioGRID) [PMID 25468996]; CEP170 (IntAct/BioGRID) [PMID 26638075]; CEP19 (BioGRID) [PMID 33961781]; CFTR (IntAct) [PMID 36012204]; CLTA (BioGRID) [PMID 34079125]; CLTB (BioGRID) [PMID 34079125]; DBNL (BioGRID) [PMID 22863883]; DCAF15 (BioGRID) [PMID 31452512]; DDR2 (IntAct/BioGRID) [PMID 35384245]; DNAJC5 (IntAct/BioGRID) [PMID 29997244]; EGFR (IntAct/BioGRID) [PMID 34761192, 35384245]; EPHA5 (IntAct/BioGRID) [PMID 35384245]; EPS15 (BIND/IntAct/BioGRID/HPRD) [PMID 9303539, 10613896, 11062555]; EPS15L1 (HPRD) [PMID 10613896].
AGFG1 interacts with ERN1 (HPRD) [PMID 16680093]; ESR1 (BioGRID) [PMID 26487511]; ESR2 (BioGRID) [PMID 29509190]; FCGR2A (BioGRID) [PMID 26186194, 33961781]; FCHO1 (BioGRID) [PMID 27237791]; FGFR1 (IntAct/BioGRID) [PMID 35384245]; FGFR2 (IntAct/BioGRID) [PMID 35384245]; FGFR4 (IntAct/BioGRID) [PMID 35384245]; FSD1 (BioGRID) [PMID 26186194]; GPN1 (BioGRID) [PMID 22863883]; HDAC2 (BioGRID) [PMID 30737378]; HDDC3 (BioGRID) [PMID 33961781]; HSPA1A (BioGRID) [PMID 33961781]; HSPA1B (BioGRID) [PMID 33961781]; HSPA7 (BioGRID) [PMID 33961781]; HSPBP1 (BioGRID) [PMID 22863883]; IFITM1 (BioGRID) [PMID 34709727]; IFITM3 (BioGRID) [PMID 34709727]; IPO11 (BioGRID) [PMID 22863883]; ITGA4 (BioGRID) [PMID 22623428]; ITSN1 (BioGRID) [PMID 22558309]; KBTBD4 (BioGRID) [PMID 33417871]; KLHL22 (BioGRID) [PMID 33961781]; LAMTOR1 (BioGRID) [PMID 34079125]; LAP3 (BioGRID) [PMID 22863883].
AGFG1 interacts with LPP (BioGRID) [PMID 22863883]; MFHAS1 (IntAct/BioGRID) [PMID 29513927]; MIB1 (BioGRID) [PMID 31462741]; MPP1 (IntAct/BioGRID) [PMID 26496610]; NAA40 (BioGRID) [PMID 33916271]; NIF3L1 (BioGRID) [PMID 22863883]; NTRK3 (IntAct/BioGRID) [PMID 35384245]; NYAP2 (IntAct/BioGRID) [PMID 25416956]; OCLN (BioGRID) [PMID 34079125]; OGT (BioGRID) [PMID 22863883, 32994395]; OPRD1 (BioGRID) [PMID 28388416]; P3H1 (BioGRID) [PMID 22863883]; PAQR3 (BioGRID) [PMID 33961781]; PCM1 (BioGRID) [PMID 35384245]; PIP (BioGRID) [PMID 33961781]; PKIA (HPRD) [PMID 8805303]; POLE2 (IntAct/BioGRID) [PMID 25416956]; PPME1 (BioGRID) [PMID 22863883]; PRKN (BioGRID) [PMID 35256949]; PTPN23 (BioGRID) [PMID 34761192]; RAB11A (BioGRID) [PMID 34079125, 37232246]; RAB4A (BioGRID) [PMID 34079125]; RAC1 (BioGRID) [PMID 31871319]; RDH12 (BioGRID) [PMID 26186194]; RET (IntAct/BioGRID) [PMID 35384245].
AGFG1 interacts with RHOB (BioGRID) [PMID 31871319]; RHOF (BioGRID) [PMID 31871319]; RHOJ (BioGRID) [PMID 31871319]; RHOU (BioGRID) [PMID 31871319]; RHOV (BioGRID) [PMID 31871319]; RMC1 (IntAct/BioGRID) [PMID 33144569]; RNF216 (HPRD) [PMID 11854271]; SH3GLB1 (BioGRID) [PMID 22863883]; SIRT1 (BioGRID) [PMID 30193097]; SMAP2 (BioGRID) [PMID 29395067]; STAU1 (BioGRID) [PMID 36232890]; STX6 (BioGRID) [PMID 34079125]; STX7 (BioGRID) [PMID 34079125]; SUCLA2 (BioGRID) [PMID 22939629]; SURF2 (BioGRID) [PMID 22863883]; TBK1 (BioGRID) [PMID 37506885]; TGOLN2 (IntAct/BioGRID) [PMID 29568061]; TIPARP (BioGRID) [PMID 35439318]; TNFRSF1A (HPRD) [PMID 16680093]; TPRKB (BioGRID) [PMID 22863883]; TRIM25 (BioGRID) [PMID 29117863]; TRIM54 (IntAct/BioGRID) [PMID 31391242]; TRIM67 (BioGRID) [PMID 36215168]; UBQLN2 (BioGRID) [PMID 33277362]; VAMP7 (IntAct/HPRD) [PMID 18775314].
AGFG1 interacts with VCAM1 (IntAct/BioGRID) [PMID 19738201, 22623428]; XPO1 (BioGRID/HPRD) [PMID 9368759, 26673895]; YWHAG (IntAct/BioGRID) [PMID 36931259]; YWHAH (IntAct/BioGRID) [PMID 36931259]; YWHAQ (IntAct/BioGRID) [PMID 36931259]; ZFPL1 (BioGRID) [PMID 34079125]; ZPR1 (BioGRID) [PMID 22863883].